microRNA set: regulation of SREBP signaling pathway (GO:2000638)
Species: Homo sapiens
Database: miEAA, GO Annotations indirect mature

microRNAs (26):
hsa-miR-1197 hsa-miR-1233-5p hsa-miR-140-3p hsa-miR-186-3p hsa-miR-20a-3p hsa-miR-29a-3p hsa-miR-29b-3p hsa-miR-29c-3p hsa-miR-3664-3p hsa-miR-376a-5p hsa-miR-3934-3p hsa-miR-4265 hsa-miR-4296 hsa-miR-4322 hsa-miR-4436a hsa-miR-4648 hsa-miR-4654 hsa-miR-4759 hsa-miR-4769-5p hsa-miR-5000-3p hsa-miR-505-3p hsa-miR-607 hsa-miR-6759-5p hsa-miR-6778-5p hsa-miR-6796-5p
hsa-miR-6875-3p
